Organism: Homo sapiens
Source: Harmonizome dataset Pathway Commons Protein-Protein Interactions
Set type: interacting protein
Association: protein-protein associations from low-throughput or high-throughput protein-protein interaction data
Measurement: association by data aggregation

Genes (54):
NRXN3, ATAD3B, NLRX1, UBA52, PDZD2, MFGE8, ROBO2, CEP170, AMOTL2, CNMD, IKZF2, RCOR3, LMO7, ERBIN, IQCE, RAB11FIP5, MICALL2, SCO2, HSPA8, XDH, MLH1, SEC31B, FAN1, TUT4, CAVIN1,
PTPN14, KNDC1, SDK1, NAV2, TUBA4A, DOCK7, MAX, SPEG, MIPEP, ARSB, KIF25, PABIR2, LRPPRC, TTN, LMNA, NRF1, CAVIN3, ZDHHC17, MSH4, MYC, IL4R, ASPM, IK, RIMS2, AR,
XYLT1, RIN3, SPATA31E1, CSPP1

Gene list: MLH3
mutL homolog 3. This gene is a member of the MutL-homolog (MLH) family of DNA mismatch repair (MMR) genes. MLH genes are implicated in maintaining genomic integrity during DNA replication and after meiotic recombination. The protein encoded by this gene functions as a heterodimer with other family members. Somatic mutations in this gene frequently occur in tumors exhibiting microsatellite instability, and germline mutations have been linked to hereditary nonpolyposis colorectal cancer type 7 (HNPCC7). Several alternatively spliced transcript variants have been identified, but the full-length nature of only two transcript variants has been determined. [provided by RefSeq, Jul 2008] (NCBI Entrez Gene Database, 27030)
Link: http://www.ncbi.nlm.nih.gov/gene/27030
